tetrahydrocannabivarin
Homo sapiens, Probes & Drugs

Targets (12):
- TRPV2 (transient receptor potential cation channel subfamily V member 2): agonist; biochemical pActivity 5.74
- TRPV4 (transient receptor potential cation channel subfamily V member 4): biochemical pActivity 5.35
- TRPV3 (transient receptor potential cation channel subfamily V member 3): activator; biochemical pActivity 5.47
- TRPM8 (transient receptor potential cation channel subfamily M member 8): antagonist; biochemical pActivity 7.7
- CNR2 (cannabinoid receptor 2): partial agonist; biochemical pActivity 7.48; cellular pActivity 7.31
- HTR1A (5-hydroxytryptamine receptor 1A): agonist; biochemical pActivity 8.27; cellular pActivity 7.55
- TRPV5 (transient receptor potential cation channel subfamily V member 5): inhibitor; biochemical pActivity 5.4
- TRPA1 (transient receptor potential cation channel subfamily A member 1): agonist; biochemical pActivity 5.94
- TRPV6 (transient receptor potential cation channel subfamily V member 6): inhibitor; biochemical pActivity 5.05
- CNR1 (cannabinoid receptor 1): antagonist; biochemical pActivity 7.12
- TRPV1 (transient receptor potential cation channel subfamily V member 1): biochemical pActivity 5.89
- GPR55 (G protein-coupled receptor 55): partial agonist; cellular pActivity 6.06
